Organism: Homo sapiens
Source: Harmonizome dataset Reactome Pathways
Set type: pathway
Association: protein-pathway associations from curated pathways
Measurement: association by literature curation

Genes (140):
CREB1, CHRND, CHRNB4, GABRB1, GNB3, PRKACA, GABRR3, GABBR1, GNB2, CACNG3, CAMKK1, RASGRF2, GABRB2, DLG1, PLCB3, ADCY5, KCNJ3, ADCY1, GRIP2, GRIN1, CHRNA1, CHRNA3, AP2M1, RPS6KA6, GNAI2,
GNG8, KCNJ16, PRKACG, CHRNG, CACNG8, GABRR1, RAF1, PLCB2, GNAI3, GABRG2, GNG12, GRIK2, GABRA5, GNB4, GRIN2C, GNG13, CACNG2, RPS6KA2, PRKCG, GNG7, ADCY6, KCNJ6, KCNJ4, PRKCB, GABRR2,
MDM2, GNG3, KCNJ5, AP2S1, GNG4, CHRNA6, GRIK3, CAMK2A, GABRG3, CAMK2B, GRIA2, PDPK1, CAMK4, DLG3, NSF, RPS6KA3, GABRA4, CHRNA7, ACTN2, PRKCA, MAPK1, CHRNE, PRKACB, GABBR2, CHRNA5,
ADCY7, ADCY2, GRIA3, GRIN2B, CACNG4, GRIA4, GRIA1, DLG4, GNB5, AKAP9, RASGRF1, GRIK1, GRIN2A, NEFL, GABRA6, CHRNA2, MYO6, GRIK4, ADCY9, ADCY8, AP2A1, GNGT2, ADCY4, GRIN2D, BRAF,
NCALD, PICK1, AKAP5, KCNJ10, GNG10, RRAS, CAMK2G, GNAL, KCNJ12, HRAS, ARHGEF9, GNB1, AP2A2, GABRA3, GABRA2, GNG5, CAMK2D, PLCB1, RPS6KA1, GRIP1, CHRNA9, ADCY3, GNG11, KCNJ15, GNAI1,
GABRA1, GNGT1, GABRQ, GNG2, CHRNA4, GRIK5, KCNJ9, KCNJ2, GNAT3, CHRNB3, CALM1, EPB41L1, CHRNB2, AP2B1, GABRB3

Set: Neurotransmitter Receptor Binding And Downstream Transmission In The Postsynaptic Cell
Link: http://www.reactome.org/PathwayBrowser/#/R-HSA-112314
